# Phencyclidine Abuse

Organism: Homo sapiens
Source: Harmonizome dataset DisGeNET Gene-Disease Associations
Set type: disease
Association: gene-disease associations curated from genetic association studies
Measurement: genetic association by data aggregation from genome-wide association and other genetic association studies

A substance abuse that involves the recurring use of phencyclidine (PCP) drugs despite negative consequences. (Human Disease Ontology, DOID_5062)

Genes (7):
- APOL2 (apolipoprotein L2)
- CALM1 (calmodulin 1)
- CALM2 (calmodulin 2)
- CAMK2B (calcium/calmodulin dependent protein kinase II beta)
- FDFT1 (farnesyl-diphosphate farnesyltransferase 1)
- GCC1 (GRIP and coiled-coil domain containing 1)
- SCARB1 (scavenger receptor class B member 1)

Link: https://www.disgenet.org/browser/0/1/0/C0031391
